# regulation of striated muscle cell differentiation

Organism: Homo sapiens
Source: Harmonizome dataset GO Biological Process Annotations 2015
Set type: biological process

Any process that modulates the frequency, rate or extent of striated muscle cell differentiation. (Gene Ontology, GO_0051153)

Genes (72):
NKX2-5, EHD2, GREM1, NEK5, CEACAM5, IL36G, MTOR, SHOX2, CD53, BHLHE41, MYF6, GDF15, HDAC2, MAMSTR, MYF5, EHD1, WNT3A, CFLAR, RBPJ, MYOG, HDAC4, HOPX, PROX1, MAML1, PLPP7,
TBX1, SCGB3A1, MSX1, FBXO22, GSK3A, MEF2C, COL14A1, BMP4, PI16, THRA, MYLK3, TNFSF14, BMP2, CXCL12, DMPK, MYOCD, CXCL9, NRG1, HDAC3, RBM38, CXCL10, SHH, ADRB1, YBX1, MAPK14,
BHLHA15, BCL2, SMYD1, BMP10, FLT3LG, EZH2, XBP1, NOTCH1, MESP1, PRICKLE1, RBM24, MYOD1, CAV3, DKK1, MORF4L2, AKAP6, HDAC5, EFNB2, CYP26B1, HDAC9, HDAC1, EDN1

Link: http://amigo.geneontology.org/amigo/term/GO:0051153
